# Autoimmune Hepatitis

Organism: Homo sapiens
Source: miEAA, HMDD precursor

microRNAs (2):
hsa-mir-122, hsa-mir-21
